microRNA set: NONMMUG035682
Species: Mus musculus
Database: miEAA, NPInter mature

microRNAs (5):
- mmu-miR-29b-3p
- mmu-miR-29c-3p
- mmu-miR-338-3p
- mmu-miR-615-3p
- mmu-miR-6342
